Organism: Homo sapiens
Source: miEAA, miRTarBase mature

microRNAs (30):
- hsa-miR-1185-1-3p
- hsa-miR-1185-2-3p
- hsa-miR-1827
- hsa-miR-203a-3p
- hsa-miR-218-5p
- hsa-miR-2682-5p
- hsa-miR-3185
- hsa-miR-34b-5p
- hsa-miR-3613-3p
- hsa-miR-3658
- hsa-miR-365a-3p
- hsa-miR-3668
- hsa-miR-371b-5p
- hsa-miR-373-5p
- hsa-miR-3973
- hsa-miR-449c-5p
- hsa-miR-4635
- hsa-miR-4682
- hsa-miR-4777-3p
- hsa-miR-484
- hsa-miR-520g-3p
- hsa-miR-520h
- hsa-miR-548au-3p
- hsa-miR-5692a
- hsa-miR-607
- hsa-miR-616-5p
- hsa-miR-633
- hsa-miR-6507-5p
- hsa-miR-8077
- hsa-miR-93-3p

microRNA set: NCOA4
